microRNA set: mir-22
Organism: Homo sapiens
Source: miEAA, miRBase Family precursor

microRNAs (1):
- hsa-mir-22
